STAT6-mediated induction of chemokines
Rattus norvegicus, Reactome, Enrichment Map gene sets

Identifier: R-RNO-3249367.1
Note: members projected from human orthologs

Genes (3):
- Sting1 (stimulator of interferon response cGAMP interactor 1)
- Tbk1 (TANK-binding kinase 1)
- Stat6 (signal transducer and activator of transcription 6)
